Cell type: Epi, Heart
Species: Macaca fascicularis
Database: singleCellBase
Papers: A single-cell transcriptomic landscape of primate arterial aging
Tissue: Heart

Markers, PMID 32371953 (2):
- KRT19 (keratin 19)
- MSLN (mesothelin)
